Pdgfra-Associated Chronic Eosinophilic Leukemia
Rattus norvegicus, Rat Genome Database disease ontology annotations

Identifier: DOID:9001997
Synonyms: PDGFRA-associated myeloproliferative neoplasm
Parent terms: is a chronic eosinophilic leukemia; is a hypereosinophilic syndrome
Evidence codes: ISO sequence orthology

Genes annotated directly (2):
- Fip1l1 (factor interacting with PAPOLA and CPSF1): ISO PMID:22806436
- Pdgfra (platelet derived growth factor receptor alpha): ISO PMID:22806436
